Gene list: GOBP_NEUROMUSCULAR_JUNCTION_DEVELOPMENT
Species: Mus musculus
Database: MSigDB 2026.2.Mm, GO biological process
Description: neuromuscular junction development
Exact source: GO:0007528

Members (81):
- Afg3l2 (AFG3-like AAA ATPase 2)
- Agrn (agrin)
- Als2 (alsin Rho guanine nucleotide exchange factor)
- Ank3 (ankyrin 3, epithelial)
- App (amyloid beta precursor protein)
- Cabp7 (calcium binding protein 7)
- Cacna1s (calcium channel, voltage-dependent, L type, alpha 1S subunit)
- Cacna2d2 (calcium channel, voltage-dependent, alpha 2/delta subunit 2)
- Cacnb4 (calcium channel, voltage-dependent, beta 4 subunit)
- Cacng2 (calcium channel, voltage-dependent, gamma subunit 2)
- Cdk5 (cyclin dependent kinase 5)
- Chat (choline O-acetyltransferase)
- Chrna1 (cholinergic receptor nicotinic alpha 1 subunit)
- Cntnap1 (contactin associated protein-like 1)
- Cntnap2 (contactin associated protein-like 2)
- Col4a1 (collagen, type IV, alpha 1)
- Col4a5 (collagen, type IV, alpha 5)
- Colq (collagen like tail subunit of asymmetric acetylcholinesterase)
- Crkl (Crk like proto-oncogene, adaptor protein)
- Dag1 (dystroglycan 1)
- Dctn1 (dynactin 1)
- Dnaja3 (DnaJ heat shock protein family (Hsp40) member A3)
- Dok7 (docking protein 7)
- Dvl1 (dishevelled segment polarity protein 1)
- Efhc2 (EF-hand domain (C-terminal) containing 2)
- Erbb2 (erb-b2 receptor tyrosine kinase 2)
- Erbb3 (erb-b2 receptor tyrosine kinase 3)
- Etv5 (ets variant 5)
- F2r (coagulation factor II thrombin receptor)
- Fgfr2 (fibroblast growth factor receptor 2)
- Fzd9 (frizzled class receptor 9)
- Gabpa (GA repeat binding protein, alpha)
- Gphn (gephyrin)
- Gsk3b (glycogen synthase kinase 3 beta)
- Kalrn (kalirin, RhoGEF kinase)
- Kcnj8 (potassium inwardly-rectifying channel, subfamily J, member 8)
- Ky (kyphoscoliosis peptidase)
- Lama1 (laminin, alpha 1)
- Lamb1 (laminin B1)
- Lamb2 (laminin, beta 2)
- Lamc1 (laminin, gamma 1)
- Large1 (LARGE xylosyl- and glucuronyltransferase 1)
- Lin7a (lin-7 homolog A, crumbs cell polarity complex component)
- Lin7b (lin-7 homolog B, crumbs cell polarity complex component)
- Lin7c (lin-7 homolog C, crumbs cell polarity complex component)
- Lrp4 (low density lipoprotein receptor-related protein 4)
- Lrrk2 (leucine-rich repeat kinase 2)
- Map2k1 (mitogen-activated protein kinase kinase 1)
- Map2k4 (mitogen-activated protein kinase kinase 4)
- Mapk8 (mitogen-activated protein kinase 8)
- Mesd (mesoderm development LRP chaperone)
- Musk (muscle, skeletal, receptor tyrosine kinase)
- Mycbp2 (MYC binding protein 2, E3 ubiquitin protein ligase)
- Nedd4 (neural precursor cell expressed, developmentally down-regulated 4)
- Nedd4l (neural precursor cell expressed, developmentally down-regulated gene 4-like)
- Nrg1 (neuregulin 1)
- Ntrk2 (neurotrophic tyrosine kinase, receptor, type 2)
- P2rx2 (purinergic receptor P2X, ligand-gated ion channel, 2)
- Pak1 (p21 (RAC1) activated kinase 1)
- Pdzd11 (PDZ domain containing 11)
- Pdzrn3 (PDZ domain containing RING finger 3)
- Pmp22 (peripheral myelin protein 22)
- Ppfibp1 (PTPRF interacting protein, binding protein 1 (liprin beta 1))
- Ppfibp2 (PTPRF interacting protein, binding protein 2 (liprin beta 2))
- Ptn (pleiotrophin)
- Raf1 (Raf1 proto-oncogene, serine/threonine kinase)
- Rapsn (receptor-associated protein of the synapse)
- Rer1 (retention in endoplasmic reticulum sorting receptor 1)
- Six1 (sine oculis-related homeobox 1)
- Six4 (sine oculis-related homeobox 4)
- Slc18a3 (solute carrier family 18 (vesicular monoamine), member 3)
- Snta1 (syntrophin, acidic 1)
- Sorbs1 (sorbin and SH3 domain containing 1)
- Sorbs2 (sorbin and SH3 domain containing 2)
- Spg11 (SPG11, spatacsin vesicle trafficking associated)
- Sptbn4 (spectrin beta, non-erythrocytic 4)
- Tnc (tenascin C)
- Unc13a (unc-13 homolog A)
- Unc13b (unc-13 homolog B)
- Utrn (utrophin)
- Zc4h2 (zinc finger, C4H2 domain containing)
